Set: MP:0000280 thin ventricular wall
Species: Mus musculus
Database: Enrichr library MGI Mammalian Phenotype 2017
Set type: genes associated with a phenotype

Genes (90):
- Aars1 (alanyl-tRNA synthetase 1)
- Ace2 (angiotensin converting enzyme 2)
- Adgrg6 (adhesion G protein-coupled receptor G6)
- Agtr2 (angiotensin II receptor, type 2)
- Akr1c12 (aldo-keto reductase family 1, member C12)
- Bcl6 (B cell leukemia/lymphoma 6)
- Bmp10 (bone morphogenetic protein 10)
- Calr (calreticulin)
- Capn2 (calpain 2)
- Cav1 (caveolin 1, caveolae protein)
- Cert1 (ceramide transporter 1)
- Crk (Crk proto-oncogene, adaptor protein)
- Dlc1 (deleted in liver cancer 1)
- Eloa (elongin A)
- Emc10 (ER membrane protein complex subunit 10)
- Ep300 (E1A binding protein p300)
- Erbb2 (erb-b2 receptor tyrosine kinase 2)
- Fendrr (Foxf1 adjacent non-coding developmental regulatory RNA)
- Fgf16 (fibroblast growth factor 16)
- Fgfr2 (fibroblast growth factor receptor 2)
- Fkbp1a (FK506 binding protein 1a)
- Gab1 (growth factor receptor bound protein 2-associated protein 1)
- Gata4 (GATA binding protein 4)
- Gata5 (GATA binding protein 5)
- Gja1 (gap junction protein, alpha 1)
- Grhl2 (grainyhead like transcription factor 2)
- Grk2 (G protein-coupled receptor kinase 2)
- Gys1 (glycogen synthase 1, muscle)
- Hand1 (heart and neural crest derivatives expressed 1)
- Hdac7 (histone deacetylase 7)
- Hexim1 (hexamethylene bis-acetamide inducible 1)
- Hey2 (hairy/enhancer-of-split related with YRPW motif 2)
- Hhex (hematopoietically expressed homeobox)
- Hoxa13 (homeobox A13)
- Hoxb4 (homeobox B4)
- Ighmbp2 (immunoglobulin mu DNA binding protein 2)
- Il6 (interleukin 6)
- Il6st (interleukin 6 signal transducer)
- Itpa (inosine triphosphatase (nucleoside triphosphate pyrophosphatase))
- Jun (Jun proto-oncogene, AP-1 transcription factor subunit)
- Kdm6a (lysine (K)-specific demethylase 6A)
- Kras (Kras proto-oncogene, GTPase)
- Ldb3 (LIM domain binding 3)
- Lmod2 (leiomodin 2 (cardiac))
- Med1 (mediator complex subunit 1)
- Med24 (mediator complex subunit 24)
- Men1 (multiple endocrine neoplasia 1)
- Mybbp1a (MYB binding protein (P160) 1a)
- Myh10 (myosin, heavy polypeptide 10, non-muscle)
- Myh11 (myosin, heavy polypeptide 11, smooth muscle)
- Myh6 (myosin, heavy polypeptide 6, cardiac muscle, alpha)
- Ncoa6 (nuclear receptor coactivator 6)
- Ncor2 (nuclear receptor co-repressor 2)
- Nfat5 (nuclear factor of activated T cells 5)
- Nkx2-5 (NK2 homeobox 5)
- Nos3 (nitric oxide synthase 3, endothelial cell)
- Nr1d1 (nuclear receptor subfamily 1, group D, member 1)
- Nrg1 (neuregulin 1)
- Pak4 (p21 (RAC1) activated kinase 4)
- Pax3 (paired box 3)
- Pdcd1 (programmed cell death 1)
- Pdlim3 (PDZ and LIM domain 3)
- Pfkfb2 (6-phosphofructo-2-kinase/fructose-2,6-biphosphatase 2)
- Phc1 (polyhomeotic 1)
- Plvap (plasmalemma vesicle associated protein)
- Pmm2 (phosphomannomutase 2)
- Pparg (peroxisome proliferator activated receptor gamma)
- Ptcd2 (pentatricopeptide repeat domain 2)
- Ptpn11 (protein tyrosine phosphatase, non-receptor type 11)
- Rb1cc1 (RB1-inducible coiled-coil 1)
- Rheb (Ras homolog enriched in brain)
- Rnf10 (ring finger protein 10)
- Rxra (retinoid X receptor alpha)
- Scube3 (signal peptide, CUB domain, EGF-like 3)
- Shc1 (src homology 2 domain-containing transforming protein C1)
- Slc6a6 (solute carrier family 6 (neurotransmitter transporter, taurine), member 6)
- Slc8a1 (solute carrier family 8 (sodium/calcium exchanger), member 1)
- Smad7 (SMAD family member 7)
- Sod2 (superoxide dismutase 2, mitochondrial)
- Speg (SPEG complex locus)
- Tab1 (TGF-beta activated kinase 1/MAP3K7 binding protein 1)
- Tbx20 (T-box 20)
- Tead1 (TEA domain family member 1)
- Trim54 (tripartite motif-containing 54)
- Txnrd2 (thioredoxin reductase 2)
- Vegfa (vascular endothelial growth factor A)
- Xbp1 (X-box binding protein 1)
- Ywhae (tyrosine 3-monooxygenase/tryptophan 5-monooxygenase activation protein, epsilon polypeptide)
- Zfpm2 (zinc finger protein, multitype 2)
- Zmpste24 (zinc metallopeptidase, STE24)
